Compound: pargyline
Species: Homo sapiens
Database: DSigDB
Evidence: text mining of abstracts

Genes named with it (4):
- CYP2C8 (cytochrome P450 family 2 subfamily C member 8): PMID 21679153, 21679153, 20206139, 20206139, 23258538, 23258538
- KDM1A (lysine demethylase 1A): PMID 23516587, 20123967, 20833138, 21452019, 23248157, 22493729
- MAOA (monoamine oxidase A): PMID 22451092, 23611731, 23499958, 20073575, 23581564, 21200377
- MAOB (monoamine oxidase B): PMID 21191624, 22573387, 21341713, 21341713, 22687057, 20739399
